Organism: Homo sapiens
Source: Probes & Drugs

Targets (4):
- GSK3A (glycogen synthase kinase 3 alpha): biochemical pActivity 5.8
- GSK3B (glycogen synthase kinase 3 beta): biochemical pActivity 5.8
- PRKAG1 (protein kinase AMP-activated non-catalytic subunit gamma 1): inhibitor; biochemical pActivity 5.92
- PRKAG2 (protein kinase AMP-activated non-catalytic subunit gamma 2): inhibitor; biochemical pActivity 5.9

Compound: SB-711239
